Organism: Xenopus tropicalis
Source: Gene Ontology annotations
Aspect: biological process
Evidence codes: IBA biological aspect of ancestor; IEA electronic annotation; ISS sequence or structural similarity

Genes annotated directly (2):
- aplnr (apelin receptor): acts upstream of or within, ISS
- mtdh (metadherin): acts upstream of or within, IEA

Genes annotated directly: involved in, IBA (8):
- aggf1 (angiogenic factor with G-patch and FHA domains 1)
- gata2 (GATA binding protein 2)
- kdr (kinase insert domain receptor)
- kdrl (kinase insert domain receptor like)
- mydgf (myeloid-derived growth factor)
- rapgef3 (Rap guanine nucleotide exchange factor 3)
- tek (TEK receptor tyrosine kinase)
- tie1 (tyrosine kinase with immunoglobulin like and EGF like domains 1)

GO term: positive regulation of angiogenesis
Any process that activates or increases angiogenesis.
Identifier: GO:0045766
Synonyms: up regulation of angiogenesis; up-regulation of angiogenesis; upregulation of angiogenesis
Parent terms: is a regulation of angiogenesis; is a positive regulation of vasculature development
Regulates: positively regulates angiogenesis
